Organism: Danio rerio
Source: Gene Ontology annotations
Aspect: biological process
Evidence codes: IDA direct assay

Genes annotated directly (1):
- mstnb (myostatin b): involved in, IDA PMID:14555747; IDA PMID:15042708

Further genes annotated to more specific terms (11):
dip2ba, epha4a, epha4b, igfbp2a, igfbp2b, minar1, nme6, osgin2, sh3bp4a, slit3, tncb

GO term: negative regulation of growth
Any process that stops, prevents or reduces the rate or extent of growth, the increase in size or mass of all or part of an organism.
Identifier: GO:0045926
Synonyms: down regulation of growth; down-regulation of growth; downregulation of growth
Parent terms: is a regulation of growth; is a negative regulation of biological process
Regulates: negatively regulates growth
Child terms with annotated genes: negative regulation of cell growth (9); negative regulation of growth rate (1); negative regulation of developmental growth (7)
